# larval abdominal neuromere

Organism: Drosophila melanogaster
Source: Alliance of Genome Resources curated wild-type expression

Any larval neuromere (FBbt:00001912) that is part of some abdominal segment (FBbt:00000021).

Genes expressed here (8):
- anox (anorexia): (larval stage, in situ reporter) PMID:21917925
- ATP7 (ATP7): (third instar larval stage, in situ reporter) PMID:22981378
- Crz (Corazonin): (third instar larval stage, immunohistochemistry) PMID:22981378
- Octbeta1R (Octopamine beta1 receptor): (third instar larval stage, in situ reporter) PMID:25743690
- Octbeta2R (Octopamine beta2 receptor): (third instar larval stage, in situ reporter) PMID:25743690
- Octbeta3R (Octopamine beta3 receptor): (third instar larval stage, in situ reporter) PMID:25743690
- TyrR (Tyramine receptor): (third instar larval stage, in situ reporter) PMID:25743690
- TyrRII (Tyramine receptor II): (third instar larval stage, in situ reporter) PMID:25743690

Further genes annotated to more specific terms (15):
dsx, ftz, fz3, H15, hkb, loco, mirr, moody, Nagk, Ntan1, pnt, repo, salm, svp, zfh1

Identifier: FBbt:00111028
Parent terms: is a larval neuromere; is a abdominal neuromere; part of larval ventral nerve cord; part of larval abdominal segment
Child terms with annotated genes: larval abdominal A-subperineurial glial cell (1); larval B-subperineurial glial cell (14); larval terminal abdominal neuromere (1)
